Organism: Homo sapiens
Source: DisGeNET, curated associations
Class: Disease or Syndrome

Associated genes (13):
- MT-TL1 (mitochondrially encoded tRNA leucine 1 (UUA/G)): score 0.62; CTD, ORPHANET; 1 papers
- MT-TF (mitochondrially encoded tRNA phenylalanine): score 0.60; CTD, ORPHANET; 1 papers
- MT-TP (mitochondrially encoded tRNA proline): score 0.60; CTD, ORPHANET; 2 papers
- MT-TK (mitochondrially encoded tRNA lysine): score 0.43; CTD; 0 papers
- MT-ND5 (mitochondrially encoded NADH dehydrogenase 5): score 0.40; ORPHANET; 0 papers
- MT-TI (mitochondrially encoded tRNA isoleucine): score 0.40; CTD; 0 papers
- IL1A (interleukin 1 alpha): score 0.30; CTD; 1 papers
- IL1B (interleukin 1 beta): score 0.30; CTD; 1 papers
- NR4A2 (nuclear receptor subfamily 4 group A member 2): score 0.30; ORPHANET; 0 papers
- MT-TH (mitochondrially encoded tRNA histidine): score 0.30; ORPHANET; 1 papers
- MT-TQ (mitochondrially encoded tRNA glutamine): score 0.30; ORPHANET; 1 papers
- MT-TS1 (mitochondrially encoded tRNA serine 1 (UCN)): score 0.30; ORPHANET; 1 papers
- MT-TS2 (mitochondrially encoded tRNA serine 2 (AGU/C)): score 0.30; ORPHANET; 1 papers

Disease: MERRF Syndrome
UMLS: C0162672
